negative regulation of integrin-mediated signaling pathway
Gallus gallus, Gene Ontology annotations

Any process that stops, prevents or reduces the frequency, rate or extent of integrin-mediated signaling pathway.

Identifier: GO:2001045
Synonyms: negative regulation of integrin-mediated signalling pathway
Parent terms: is a negative regulation of signal transduction; is a regulation of integrin-mediated signaling pathway
Regulates: negatively regulates integrin-mediated signaling pathway
Aspect: biological process
Evidence codes: IEA electronic annotation; ISS sequence or structural similarity

Genes annotated directly (1):
- PHACTR4 (phosphatase and actin regulator 4): involved in, IEA; ISS
